# spinocerebellar ataxia with axonal neuropathy 2

Organism: Homo sapiens
Source: Alliance of Genome Resources disease annotations
Evidence codes: IAGP association of genotype and phenotype; IEA electronic annotation

An autosomal recessive cerebellar ataxia that is characterized by the onset of ataxia between age three and thirty including axonal sensorimotor neuropathy, cerebellar atrophy and elevated alpha-fetoprotein that has material basis in homozygous or compound heterozygous mutation in the SETX gene on chromosome 9q34.13. Oculomotor apraxia is common, but not universal.

Associated genes (1):
- SETX (senataxin): implicated, IAGP | implicated via orthology, IEA based on SEN1 (Sce)

Identifier: DOID:0050755
Synonyms: AOA2; ataxia-ocular apraxia 2; ataxia-oculomotor apraxia 2; ataxia with oculomotor apraxia; ataxia with oculomotor apraxia type 2; autosomal recessive spinocerebellar ataxia 1
Parent terms: is a apraxia; is a Autosomal Recessive Spinocerebellar Ataxia with Axonal Neuropathy
